Calcipotriol
Homo sapiens, DSigDB

Evidence: text mining of abstracts

Genes named with it (1):
- IL27 (interleukin 27): PMID 23414298, 22402441, 22402441, 24286371, 24286371, 24286371
